Organism: Homo sapiens
Source: Human Phenotype Ontology gene annotations

Genes with this phenotype in their diseases (2):
- CSF1R (colony stimulating factor 1 receptor): brain abnormalities, neurodegeneration, and dysosteosclerosis (OMIM:618476, 2/4)
- LRP5 (LDL receptor related protein 5): Endosteal hyperostosis, Worth type (ORPHA:2790, frequent); autosomal dominant osteosclerosis, Worth type (OMIM:144750)

Phenotype: Sclerotic vertebral body
Increase in bone density of the vertebral body.
Identifier: HP:0100861
Synonyms: Vertebral body sclerosis
Parent terms: is a Abnormal vertebral morphology
